Organism: Homo sapiens
Source: DisGeNET, curated associations
Class: Mental or Behavioral Dysfunction

Associated genes (7):
- ABAT (4-aminobutyrate aminotransferase): score 0.30; CTD; 1 papers
- CRH (corticotropin releasing hormone): score 0.30; CTD; 1 papers
- ERCC6 (ERCC excision repair 6, chromatin remodeling factor): score 0.30; CTD; 1 papers
- FOLR1 (folate receptor alpha): score 0.30; CTD; 1 papers
- MECP2 (methyl-CpG binding protein 2): score 0.30; CTD; 1 papers
- RPS6KA3 (ribosomal protein S6 kinase A3): score 0.30; CTD; 1 papers
- VDAC1 (voltage dependent anion channel 1): score 0.30; CTD; 1 papers

Disease: Developmental Psychomotor Disorders
UMLS: C0751456
